negative regulation of feeding behavior (GO:2000252)
Homo sapiens, miEAA, GO Annotations indirect mature

microRNAs (3):
- hsa-miR-412-3p
- hsa-miR-432-5p
- hsa-miR-544a
